Organism: Xenopus tropicalis
Source: Alliance of Genome Resources disease annotations
Evidence codes: IEA electronic annotation

Associated genes (1):
- poglut1 (protein O-glucosyltransferase 1): implicated via orthology, IEA based on POGLUT1 (Hsa)

Disease: autosomal recessive limb-girdle muscular dystrophy type 2Z
An autosomal recessive limb-girdle muscular dystrophy that is characterized by young-adult onset of slowly progressive proximal upper and lower limb muscle weakness and atrophy and that has material basis in homozygous mutation in the POGLUT1 gene on chromosome 3q13.
Identifier: DOID:0080762
Synonyms: AUTOSOMAL RECESSIVE LIMB-GIRDLE MUSCULAR DYSTROPHY TYPE 2R1; LGMD2Z; LGMDR21; LGMD type 2Z; limb-girdle muscular dystrophy 21; limb-girdle muscular dystrophy type 2Z
Parent terms: is a autosomal recessive limb-girdle muscular dystrophy
